# Myoid cells, Testicle

Organism: Macaca fascicularis
Source: singleCellBase
Tissue: Testicle

Markers, PMID 32795394 (2):
- ACTA2 (actin alpha 2, smooth muscle)
- TAGLN (transgelin)

Papers: Single-Cell RNA Sequencing of the Cynomolgus Macaque Testis Reveals Conserved Transcriptional Profiles during Mammalian Spermatogenesis
